Phenbenzamine H1-Antihistamine Action
Rattus norvegicus, PathWhiz, Enrichment Map gene sets

Identifier: PW060645
Note: members projected from human orthologs

Genes (7):
Gnaq, Gnb1, Hrh1, Itpr1, Nfkb1, Plcb1, Prkcb
